Compound: GSK2219385A
Species: Homo sapiens
Database: DSigDB
Evidence: kinase inhibitor profiling, GSK panel

Targets (1):
- INSR (insulin receptor): -7.4% of control activity at 1uM
